Organism: Xenopus tropicalis
Source: Xenbase phenotype annotations

Genes whose perturbation gives this phenotype (10):
- ccz1b (CCZ1 homolog B, vacuolar protein trafficking and biogenesis associated): morpholino injection PMID:17112317
- znf674 (zinc finger protein 674): morpholino injection PMID:17112317
- dync1i2 (dynein, cytoplasmic 1, intermediate chain 2): morpholino injection PMID:17112317
- coxfa4 (cytochrome c oxidase associated subunit FA4): CRISPR PMID:39967265
- traf7 (TNF receptor associated factor 7): morpholino injection PMID:37043537; CRISPR PMID:37043537
- dnal4 (dynein axonemal light chain 4): morpholino injection PMID:17112317
- inhbb (inhibin subunit beta B): morpholino injection PMID:17112317
- nup188 (nucleoporin 188kDa): morpholino injection PMID:27593162
- nup93 (nucleoporin 93kDa): morpholino injection PMID:27593162
- ap2m1 (adaptor related protein complex 2 subunit mu 1): morpholino injection PMID:17112317

Phenotype: abnormal heart morphology
Any unspecified morphological anomaly of the heart, such as, for example, abnormal shape or colour.
Identifier: XPO:0101645
Synonyms: abnormal morphology of heart
